# GO0005161 platelet derived growth factor receptor binding

Organism: Rattus norvegicus
Source: miEAA, miRWalk GO mature

microRNAs (3):
rno-miR-132-3p, rno-miR-21-5p, rno-miR-494-3p
